# adenine biosynthetic process

Organism: Mus musculus
Source: Gene Ontology annotations
Aspect: biological process
Evidence codes: IBA biological aspect of ancestor

The chemical reactions and pathways resulting in the formation of adenine, 6-aminopurine, one of the five main bases found in nucleic acids and a component of numerous important derivatives of its corresponding ribonucleoside, adenosine.

Genes annotated directly (1):
- Gart (phosphoribosylglycinamide formyltransferase): involved in, IBA

Further genes annotated to more specific terms (1):
- Aprt (adenine phosphoribosyl transferase)

Identifier: GO:0046084
Synonyms: adenine anabolism; adenine biosynthesis; adenine formation; adenine synthesis
Parent terms: is a purine nucleobase biosynthetic process; is a adenine metabolic process
Child terms with annotated genes: adenine salvage (1)
